Transcription factor: PAX9 (paired box 9)
Species: Homo sapiens
Database: ChEA3 tissue library, muscle
Content: genes co-expressed with the factor in samples of this tissue

Co-expressed genes (300):
ANKRD34B, RAB6D, SLITRK5, BEND4, TCAM1P, DMBX1, RP5-862P8.2, CALCB, NKX1-2, SFTA3, PRSS16, DGCR5, MYT1, MAP7D2, RBM11, KRT222, SCML2, TUBBP5, COCH, BCRP2, ZIC5, CKMT1B, ASRGL1, BARHL2, ANKRD18DP,
FANCD2, MAGEB18, GLB1L2, EXO1, BLM, FOXG1, FOXI3, E2F2, GXYLT1P4, NKX2-2, CRYGD, RPS2, RP11-755J8.1, MNX1, SLAIN1, NUP210, FOXB1, NKX2-8, FLT3, TPTE, RADX, SPDYC, GNGT1, HOXD13, BARX2,
CDC7, MYO3A, DONSON, CHRFAM7A, FOXRED2, RPL7L1, ENHO, CKMT1A, PDX1, CTXN2, NOL4, CFAP47, CDC25A, FHAD1, BRI3BP, CNPY1, NKX2-1, FOXC1, TTF2, HMX2, LMX1B, NKX2-4, CHRNA5, MAPK8IP2, DMC1,
FANCI, HTR2C, RP11-746P2.3, DNAH14, ANKRD18B, CR848007.2, ANKRD18A, PRDM13, MAZ, DFFA, RFC5, CDK2, ANKEF1, ZIC2, DHFR, FAM184A, COL6A4P1, NMU, NUP62CL, RNF138, GABRB3, FIRRM, RP11-465B22.3, GINS1, CASP2,
CARMIL3, TEX15, BEX5, DTL, IRS4, SGO1, TESMIN, RP6-24A23.6, PLAC1, HMGN2, PARP1, RAB6C-AS1, PTPRVP, DLX4, HACD3, RSU1P2, GOLGA8CP, NR2E1, CDT1, LRRC9, RFC3, CBY2, MAD2L1, COL6A5, CAMKV,
RP4-791C19.1, RP11-249L12.1, RP11-597A11.4, CLVS2, RP11-726G1.1, RP3-454G6.2, RP11-15B24.5, LRTM3, NCAPD3, OCLN, CDC6, AGK, HAUS6, AGGF1P2, SAXO2, ARHGEF39, RP4-665N4.4, NHLH2, LRRC37A11P, MAGEB2, ARHGAP42P1, DHRS2, PLCH1, TICRR, SVOPL,
DLGAP2, RP11-819M15.2, ORC6, BAGE2, GFI1, RAB6C, GNG4, OTP, POM121L2, H2BW1, HAUS5, ANKRD31, MCM4, FANCA, ALG6, GRM5, AKAP17BP, ONECUT2, SYCP2L, DACH2, SEPTIN3, KLRG2, SPC25, ANKRD20A17P, PCLO,
FAM91A3P, RPS4X, ASF1B, GSTM3P1, ANKFN1, POU3F2, RUMY4, CFHR4, AC105342.1, RP11-64C12.3, SMPDL3B, RP11-423H2.1, LRRIQ1, UGT1A6, C2orf15, RECQL4, USP1, PPP1R2B, CCSAP, CDC45, OAZ3, GLA, CFHR5, RHBDL3, CFAP92,
MZT1, GPS2P1, ADAM18, SHLD2P1, MCM10, MUCL3, TAF5L, RNASEH2A, CFAP65, LBR, NCAPG2, SMC1A, YWHAE, PAH, GABRG1, AC005281.1, BCOR, TDRD15, FAM231D, UGT8, HELLS, ADAM7, AC007919.18, RFC2, CCDC181,
BNIP3P41, RP1-274L7.4, MMS22L, RBBP7, CHST9, KCNJ10, CSNK1E, ZNF355P, AP000936.1, ULK4P3, XKR7, MYBL2, MORC1, IQCC, OBI1, SMIM45, ANKRD20A3P, DNAH6, RP11-128B16.5, MGAT4D, PYGL, BRIP1, ANKRD20A1, CCDC73, DCLRE1A,
ADAM2, GXYLT1P3, SLC44A3-AS1, STXBP5L, CLRN1, ROCK1P1, LUZP4, MCM3, RCAN3, XRCC2, RP11-341D18.2, KCTD19, UTF1, TTLL2, GRID2, FBXO24, SUV39H1, TENT5D, FOXD4L5, MCOLN3, GLYATL1, MUC7, ANKRD20A8P, MAP7, AMY1A,
CFAP43, SMC1B, RRM2P3, SAGE4P, CTD-2311M21.2, TIMELESS, GPR27, RP11-626K17.5, GABRR3, ANKRD20A9P, ZNF804B, CPHL1P, HAUS6P2, AC008565.1, SLC9C2, OTUD7A, STPG2, RP11-680E19.1, SLCO1B1, NUP205, ACTR3BP2, RAD51AP2, STPG4, PCSK5, RDM1
